# negative regulation of macrophage differentiation

Organism: Canis lupus familiaris
Source: Gene Ontology annotations
Aspect: biological process
Evidence codes: IEA electronic annotation; ISS sequence or structural similarity

Any process that stops, prevents, or reduces the frequency, rate or extent of macrophage differentiation.

Genes annotated directly (2):
- C1QC (complement C1q C chain): involved in, IEA
- QKI (QKI, KH domain containing RNA binding): involved in, ISS

Identifier: GO:0045650
Synonyms: down regulation of macrophage differentiation; down-regulation of macrophage differentiation; downregulation of macrophage differentiation
Parent terms: is a negative regulation of myeloid leukocyte differentiation; is a regulation of macrophage differentiation
Regulates: negatively regulates macrophage differentiation
